Organism: Homo sapiens
Source: Enrichr library lncHUB lncRNA Co-Expression
Set type: genes whose expression correlates most with the named gene across public RNA-seq samples
Resource: https://amp.pharm.mssm.edu/lnchub/

Genes (100):
LPP, ZNF891, WDR74, DGKH, ZNF852, ZNF460, MAK, CD200R1L, LCOR, TYW5, TRIM13, OR2D2, TAS2R39, OR2D3, TAS2R3, PRSS48, ADAM20, OR1L6, OR6A2, GPR82, KCNRG, RGPD6, SLC60A2, GPR52, MTRNR2L4,
BIRC6, ANKAR, N4BP2L2, HAPSTR1, AGO3, SPDYE2B, ANKRD61, SLC9C1, ZNF81, PBOV1, ETDC, FSIP2, MAP3K2, RBM41, NHLRC2, TAS2R13, UBN2, RC3H1, C11orf65, SPATA12, OR10A2, SPDYE16, SPDYE5, CDR1, SPDYE1,
POU5F2, ARL13A, USP45, ZFHX3, AAK1, GPR18, RLIM, TAS2R50, GJA9, PLEKHA3, RGPD5, DIP2C-AS1, GLIPR1L1, BAZ2B, KMT2C, OR2AG1, TAS2R30, ZNF717, MBD5, SPDYE21, LIN7C, NFAT5, TAS2R31, ADAM32, INO80D,
ACTR3C, ANKRD36, SPIN2A, GDAP2, PHACTR2, ZNF124, TAS2R4, TAS2R19, ZNF782, USF3, SHPRH, TNRC6B, ZBTB20, OR1L4, TMPPE, CLDN20, SPATA31G1, PHC3, GCNT7, OR10A5, SPDYE2, OCLM, PUS7L, ANKRD36B, ALMS1

Gene list: ZNRF3-AS1
